# MYB81 (AT2G26960)

Organism: Arabidopsis thaliana
Source: AGRIS AtRegNet

DAP-seq targets, PMID 27203113 (2862):
AT5G28140, AT5G27603, AT1G29480, scpl37, AT4G05170, AT5G52540, AT5G28500, scpl48, AT1G61900, AT3G44700, AT3G09975, ARI8, AT1G22120, AT5G55670, AT1G06790, ACA11, RXW8, AT5G08600, AT2G36980, AT2G33360, SIS3, AT2G21430, AT1G43320, AT1G13780, AT1G21810,
AT2G24760, AT4G22235, AT5G19090, TUA5, AT1G52840, AT5G03450, SCL13, AT3G24850, AT1G61080, HIR2, AT1G09880, ARF11, HLS1, AT2G44798, SRF3, AT3G17715, ERD7, AT1G04490, JOSL, APY1, AT3G58193, LRL1, CPC, AT3G61820, AT3G60610,
AT4G27020, AT5G35608, AT4G38980, AT3G52070, AT3G05570, AT1G03610, AT1G33780, GRF7, AT5G59050, CWINV5, AT2G24440, RGL1, RGA1, AT4G10510, AT5G35930, RPL21C, AT1G02380, AT3G09590, AT5G01300, PH1, AT4G27590, FBS4, AT1G75580, PRXCB, AT2G16955,
TAS3, RL6, RECQSIM, AT3G28220, AT3G53950, AT1G36060, AT4G02410, AT1G65710, WRKY32, AT5G03710, RKD1, AT1G74240, IDD2, AT5G35960, AT4G08145, AT2G04190, AT1G49640, AT4G02800, CYCD4;1, AT3G11580, AT1G07520, AZG2, ATH13, ESE3, AT1G75388,
AT3G28918, AT5G13181, AT5G57747, YUC2, AT5G28237, AT3G49640, CHR4, AT5G06930, AT3G56880, AT3G44850, WRKY41, AT3G58330, HEME1, AT4G12135, STP2, AT1G56540, AT5G41420, GDU3, AT3G03341, AT3G07250, CPL3, IGMT5, AT1G63560, AT5G04690, AT5G43180,
AT3G46206, AT5G17780, AT2G30150, AT2G04570, CLE5, AT5G62720, SKIP16, LAP1, UMAMIT35, AT5G58900, AT3G29690, AT3G11402, AT3G51180, AT5G19970, AT5G60805, AT3G31314, SCN1, AT3G60670, AT2G35130, G6PD1, AT5G11090, AT1G26921, AT4G14270, WPP2, AT1G30090,
DOF4.5, AT3G61389, AT4G05136, AT1G35614, AT3G06750, AT3G33055, AT1G21010, BBX27, AT3G24070, BRL2, ALY3, AT3G19370, ROPGEF6, AT2G22200, AT4G22320, AT2G28510, OHP2, AT2G04420, GALS2, AT3G50390, CAB3, AT1G04500, BLH8, XCT, AT4G29033,
AT5G38270, NAMT1, RSH4, AT1G35890, AT4G31810, AT2G18320, AT4G29030, AT2G23870, AT3G57970, SHA, AT4G11040, GA20OX3, AT5G10150, AT2G44340, AT1G61960, AT4G11300, AT4G03480, AT3G25870, AT3G48344, AT5G10890, AT5G35380, AT1G04330, WAKL4, RR21, AT5G65305,
AT1G68200, STP11, STS, AT4G14420, PRP4, CNGC17, AT5G12980, FMO, ZTL, AT5G28637, AT3G20460, PKS4, SOS5, IRX12, AT2G31110, ANK1, AT2G45340, AT1G67600, NRPB9B, AT1G25375, AT3G44093, SCAMP2, AT3G26235, AT2G33550, ROPGEF13,
AT4G09580, NPH4, LCR82, VIN3, MSL9, UMAMIT7, GATL3, ty2, AT1G30590, EDL2, TPPG, AT1G27860, AT4G19420, AT5G40450, AT3G27220, AT2G47320, AT1G35710, AT5G35180, AT2G23834, AT3G16590, HEMG2, AT5G54990, AT1G70220, ETC1, ATRER1A,
MIR396b, AT3G29680, BEL10, AT5G66370, PRP40A, AT5G24370, AT1G68080, AT1G48325, CWINV2, AT5G25310, AT4G10050, KAT1, ECIP1, SAP, AT1G28160, AT3G28660, ZPR1, AT1G28815, DIC3, WNK1, AT3G45070, scpl2, AT4G18820, PHB, AT2G39980,
HVA22E, TPR1, AT5G55550, MEE15, AOS, AT4G30780, AT3G10060, AT5G63941, AT3G30712, AT2G28010, AT4G10010, AT1G30670, AT4G17085, MYB77, AT5G07710, AT3G62160, AT5G53770, AT5G51740, ABCB1, TWD1, AT3G26730, AT1G48740, ERF14, TUB8, AT5G50120,
AT4G37895, AT5G51570, AT4G16000, AT5G56850, AT3G58060, AT2G14600, AT1G44150, AT5G54560, AGP3, AT1G16270, AT4G11400, CHX26, AT1G21722, RDR1, SUC2, AAP5, AT1G28390, AT4G28800, AT1G43120, AT4G37550, ATCSLB05, ECA2, AT3G15860, PAP2, AT5G08440,
AT3G45670, HKT1, AT5G14840, AT2G24830, ARR9, AT2G09795, AT3G53980, AT2G35945, AT4G23910, J2, SCRL15, AT5G28073, AT4G14200, AT2G23230, AT2G33190, DML2, AT2G21300, ATG8B, AT1G07170, GulLO6, FLS1, AT3G26510, AT2G25220, AT2G42030, AT2G01023,
PEN2, AT5G47250, AT3G45220, AT5G48360, LYM3, AT5G22670, AT4G02910, AT5G13610, AT3G45080, AT2G11600, AT3G43520, AT5G17390, AT1G61260, LCR12, ZPR3, KNAT2, PFA-DSP1, AT1G32730, BSU1, PG2, AT4G19865, AT3G49790, AT3G62850, BSK3, PCN,
AT2G01480, AT3G19440, PAB1, AT3G24600, AT4G23500, AT1G50590, AT1G20870, TRFL2, ATL2, PPC1, AT5G54062, AT1G36210, AT3G48120, AT5G09461, AT1G62305, BTI2, NRPD2A, RBL5, AT5G03380, AT4G22120, AT5G05598, PRMT1A, AT1G32172, AT2G37130, AT1G10020,
AT4G11642, HXK3, PWD, AT1G26790, GRF8, ABCB27, AT5G07322, UGT72E2, AT2G45695, AT1G13730, AT2G35200, AT3G48770, SPL12, AT1G18740, AT2G14810, TRM10, RPA, UMAMIT29, ARLA1A, CLE14, OEP7, AT3G01430, PUP4, AT2G23673, RPS4,
AT4G14272, AT3G29768, AT5G21050, AT2G21480, AT2G13300, AT1G36150, BLH1, AT3G17050, AT3G32389, TRP1, AT3G07340, AT3G13940, AT5G65685, SBP1, AT2G32430, AT1G55040, AT1G73860, CRK34, AT5G20110, AT4G12130, AT1G19620, AT2G45610, GTG2, scpl31, HMA4,
AT3G44450, AT1G77405, AT1G57590, AT4G13230, AT3G03776, AT5G58620, AT1G27430, AT5G52220, AT4G14600, TPS2, AT1G69030, MEE21, AT2G15260, RPK1, AT1G60070, KUP6, AT4G16267, AT1G13240, PAD4, HCF136, AT5G48560, AT5G42567, KCS13, AT1G64405, TPK4,
AT3G53360, AT3G32465, MMD1, AT1G28680, ABI4, NIK1, AT4G07693, AT2G27160, AT4G10910, AT5G42655, HKL3, emb2735, AT3G19680, PMEPCRA, AT2G35140, AT2G05812, AT5G14920, AT4G37130, LAC8, AT2G16367, AT2G29030, CCR2, AT5G58750, AT1G50530, AT3G60490,
AT1G24290, CSK, SIK1, MIR160c, AT1G04680, MBP1, AT5G26582, RLP18, EDA18, AT2G21990, CRK32, AT1G51355, NIP2;1, AT2G10970, AT1G19900, AT3G28945, COX10, AT5G57120, AT5G14730, AT1G65940, AT3G57000, AT5G27770, AT2G43260, SLP2, CYP702A7P,
AT2G43890, ZIP10, ATECP31, LYK5, NEDD1, AT2G04220, AT1G26208, AT1G19690, AT3G48980, AT2G10256, SADHU1-2, RAC3, AT3G07760, UREF, AT3G32910, LAC11, AT2G30830, AT3G61660, AT4G04632, AT3G19020, NPC5, GBF1, AT4G22830, AT4G03010, BOB1,
AE7, AT1G13350, AT1G49180, AT2G37750, LIP1, AT2G15360, AT2G20100, PORA, AT1G77500, AT1G54530, AT1G53163, AT5G54300, AT5G48020, LST8-1, AHG11, AT2G43090, AT5G50970, AT3G46370, AT1G04560, AT5G43310, RABC2A, AT4G04392, GLR2, PCME, MCM9,
AT1G11360, RD19, ACS5, AT5G25300, AT3G11150, AT2G47720, AT1G22030, AT1G53060, PSRP6, NAC046, AT4G16748, AT1G11060, PAL1, AT1G22700, AT1G21928, CMPG2, BT2, AT5G65030, AT4G15270, AT2G12408, HB-1, CRR2, AHG1, IRE1-1, PGN,
JP630, BRC1, AT5G07980, AT3G58770, AT2G20562, AT1G09550, AT3G22968, TBL6, GLR1.3, AT1G12650, AT4G05220, AT1G78500, AT3G30745, AT5G66260, AT3G07030, TEM1, GAE6, ABCG32, AT5G42910, AT3G05165, AT4G13790, IMPA-9, AT5G09460, XLG3, NCED6,
JAL34, AT1G76800, IP5PII, AT2G48090, AT4G28020, RALFL4, AT3G23750, AT3G21670, AT5G04320, AT2G43030, AT1G66940, OPR3, PRA1.B3, UGT84A1, GT18, UGD1, AT1G68526, AT5G28675, ARF1, KEA6, AT2G25270, RTFL22, AT5G18770, AT2G26380, HA3,
PTR2, MIR172a, CDT1B, AT1G15730, AT5G14890, CRR42, SSL2, AT1G23450, GLR3.3, NAC080, PUB43, MSRB9, AT5G07310, AT2G36485, MIR157c, AT4G23760, AT5G19190, AT5G11820, AT1G75800, PAP5, PIF7, AT5G28280, CIA2, AT5G11620, FKBP53,
FAD3, AT3G09405, AT2G33640, DFB, AT3G05936, AT5G03500, CYP81D6, LTPG1, AT2G05082, AT1G70130, AT3G15460, BETA-OHASE 1, MAP1B, AT1G62350, AT4G05430, AGP5, AT1G74630, MDP40, CHR18, AT3G31420, AT3G24000, MAKR2, AT5G57210, BASL, AT1G31319,
SEP2, ATCSA-1, AT5G44590, PGR5, AT5G61835, AT3G50230, CYP71B5, AT1G54215, CRR28, AT1G58245, ATCS, AT3G43315, ET2, SLOMO, AT1G78030, PUM7, AT5G19670, MOD1, RAV2, Lhca6, AT5G07571, HA8, AT4G10360, AT5G26840, AT5G45720,
TBL34, AT5G08390, AT3G17920, KMS1, PERK8, AT5G24580, SLK2, NACA5, scpl39, AT2G39650, MYB9, AIP3, AT5G65170, TPLATE, AT1G55200, AT2G45685, KICP-02, AT5G06890, AT5G66940, AT3G26950, MEE25, AT4G19250, AT2G30160, AT2G17860, AT4G04426,
LOJ, AT5G51180, AT2G32880, AT4G24710, KCS11, AT4G02850, SGR5, WRKY21, AO4, AT5G44770, NiaP, AT2G46600, MYB73, AT1G13550, EMB3127, AT1G09250, AT1G71110, FY, AT4G07475, AT1G25500, HKL1, AT4G06700, AT5G37530, IREG3, AT2G02835,
EXPA15, CYP71A12, AT3G12860, ABCI13, VPS35A, DOT5, IGPD, AT2G14520, XTH12, AT4G26055, EMB25, AT3G49210, HAP2, AT2G02023, AT2G12400, AT3G61160, EMB2024, AT1G69800, FBP7, AT4G14780, AT5G38040, AT1G31050, LOG2, AT1G79245, AT5G24460,
AT5G07020, AT3G55700, UBP25, PUM16, CHR42, IQD3, CYP77A9, ORA47, SNF7.2, WIT1, AT1G73770, AT1G26490, MIR846, AAR3, AT1G31870, CDS5, AT1G32120, AT1G66345, AT5G64230, AT5G19640, AT5G28141, AT5G64541, ATG2, DJ1C, TCX2,
AT2G02290, AT1G59550, BIN2, HSC70-1, GPT1, ADT4, AT5G38710, AT5G33395, AT5G36903, AT5G23350, MIR869, AT3G62650, AT2G40660, AT1G08170, AT5G20310, AT1G34545, AT4G16640, NRPB7, AT5G24210, ILA, AT2G43340, AT4G25620, AT5G19390, AT1G66890, AT2G18115,
MGT6, AT2G20720, AT1G31875, AT2G14760, PAP16, AT5G36226, NF-YC7, AT5G11600, AT3G53890, AT5G37130, AT5G34780, WAT1, AT5G49860, AT2G29340, AT1G30130, AT5G18430, AT1G52370, AT4G13580, AT1G53180, CYP78A9, AT3G29156, AT2G35470, ZIP6, AT4G23820, AFH1,
AT1G50040, AT3G02160, GXM3, AT1G08940, AT5G39230, AT3G51990, GSO1, INT1, AT3G44805, AT2G24280, AT1G66690, AT4G01935, GLIP2, AT1G66250, MPK19, AT5G52050, AT4G05595, AT5G45605, SSL3, AT5G62780, AT3G54000, UBP7, AT4G36515, AT3G47610, AT2G36500,
AT3G29618, AT3G14430, LpxK, AT1G60670, AT2G27680, HB25, AT5G38760, AT3G23350, KDTA, AT4G22592, AT3G22430, AT2G14910, AT5G09760, AT1G34042, AT1G78020, TRE1, AT2G45860, AT3G27327, B ALPHA, AT5G11750, AMT1;4, AT2G19650, AT4G14190, KCO2, AT5G54660,
AT2G19780, APL, GGT1, AT3G42660, AT3G16415, CYP71, AT3G26486, AT2G30940, AT4G19970, CCoAOMT1, AT5G64640, AT3G22421, F8H, AT2G15695, AT1G08110, AT2G07100, AT4G28070, SNRNP-G, ILL1, AT2G25482, ABCG43, HSL2, AT4G35110, CRF3, YSL6,
AT5G62865, LRX3, AT5G40645, DIR6, AT1G15590, AT1G33680, ASN2, MYB4R1, BPC1, APC1, AT2G13142, PGRL1B, AT4G21820, MYB3, FUS3, ROXY2, TIP5;1, HAC1, PAP24, CENP-C, CHX9, AT3G55640, HDA7, AT1G20060, AT1G80520,
CYP78A7, FLA18, AHP1, AT1G04425, SULTR3;1, AT1G78310, AT4G29905, KASI, ERF11, AT3G29787, AT1G78930, AT5G37290, AT3G28990, RAV1, AT5G56370, AT5G66650, LCR37, AtIPCS2, UCP5, AT3G48660, AT2G06985, AT5G47400, AT5G35332, AT1G27550, BKI1,
MYB30, AT1G34470, RSL4, NPU, KCO3, YSL5, CRF10, AT3G13600, AT3G13590, EMB3135, LECRKA4.3, AT1G23880, ERCC1, SK41, AT1G33440, AT1G29960, AT5G05050, EXPA2, AT1G21528, AT5G37210, GRF4, MSRB7, AT3G51050, XBAT34, AT1G35830,
PP2-B5, AT5G17560, AT2G41480, AT2G22960, LEC2, AT1G27750, AGL89, PDE331, AT1G76230, AT2G06420, RLK, DECOY, AT1G51090, AT5G15940, AT5G50360, SHM1, AT5G26290, AT1G51790, ASHH3, TGA6, ERF104, ERF1, LAC10, AT5G60610, MEE27,
AT2G05680, GLE1, ZML1, AT5G25410, AT2G07550, AT3G26747, AT4G00305, RPT1A, AT5G26600, WRKY36, emb2458, AT4G15430, AT4G08420, BGLU45, AT2G06090, EXPA10, AT3G03990, AT5G14650, AT2G23450, AT5G53020, MBF1C, AT1G75920, AT1G73602, BSL2, AT4G32050,
AT3G51940, AT5G41890, ARF19, CYCB1;5, AT2G11220, APRR4, WEB1, AT5G26330, FLK, LTP6, AT5G24318, ATL6, AT1G36305, AT5G12880, MEF9, MGH3, UMAMIT1, AT2G25780, AT5G11225, AGL102, AT2G23690, AT1G23110, DEG7, TTL, PMT2,
AT3G50350, AT1G02660, AT5G55900, AT5G45715, AT1G52620, AT1G74460, AT2G44530, AT4G29240, MIOX2, AT1G77650, AT1G22520, AT1G14190, SOM, AT1G65130, AT4G37240, AT5G52660, AT5G45840, PIRL2, ERF15, SAMC1, AT5G52650, CSY2, AT5G07640, CER1, AT4G15840,
MYB48, AT4G23440, AT3G30415, AT1G53645, AT5G52500, GR-RBP1, AT2G01010, AT5G61345, SGP1, PP2CA, AL6, AT3G31365, MYB70, XBAT33, AT2G24620, VFB1, AT2G19230, DEAR2, AT5G30495, PIN6, AT1G28280, AT3G12840, AT1G63300, LRB1, VPS24.2,
AT5G01670, AT2G11030, KCS10, AT4G03824, AT4G22940, AT1G18720, AT1G02470, TET3, AT2G20170, TAT7, RABH1e, AT2G19000, AT3G53470, AT2G19400, AT1G73090, CRK24, AT1G45332, AT5G64600, AT1G04880, AT2G14878, AT4G09670, DDB1A, AT3G28295, GH9B15, AT2G31981,
UCN, AT1G02030, HA4, AT1G62370, AT4G35130, AT1G05240, GulLO2, AT4G30410, DNMT2, AT5G28040, NIT4, SKOR, AT3G60260, AT1G62950, AT2G02700, AT5G06040, AT1G74120, AT3G55050, AT3G50040, LCR68, AT3G41761, CDF2, IRX3, LSH2, AT2G05790,
HMGB5, SDG38, AT3G42900, AT2G24020, AT2G24130, NRPD1A, AT1G45150, AT4G02480, AT3G09100, AT3G22410, SCAMP4, AT1G78040, AOX1B, AT3G18950, AT4G04340, NFD4, AT2G28870, AT3G25030, IPT9, AT3G06280, NAC090, AT5G61610, MYB3R-5, AT3G42810, UGT72E3,
GRP20, RPB5D, RUP1, AT1G14260, AT1G61270, AT2G14846, TUB2, AT1G19230, AT5G40190, LHT7, AT3G60770, AT3G32036, LRR XI-23, AT4G10220, AT3G21310, SAL1, AT3G51660, DAG1, AT3G56750, AT1G75640, AT2G33090, AT2G12462, AT1G04850, AT1G11940, BBM,
RTNLB13, AT5G39910, LSH1, RID2, AT3G48510, TOPP7, AT1G21580, AT4G04393, AT3G01230, MYB34, AT1G16000, AT1G32970, AT3G10015, LPPepsilon1, EMB2001, AT2G31790, WAVH2, AT5G13890, AT2G17960, EDA12, AT1G13920, AT3G05400, AT4G30662, AT5G15060, AT3G22970,
AT2G18310, AT3G54200, AT3G29070, RPF1, AT3G12410, HIS1-3, EXPA14, EB1C, ASHH4, AT1G05562, AT5G12060, CHLI2, LCR8, AT2G04495, AT2G11522, ARF21, AT3G18180, AT5G21535, scpl29, SUC9, AT2G28690, AT1G70209, RLP32, AT4G18060, HSP93-III,
AT1G22980, MYB23, MET1, YUC4, CCD8, AT5G22270, SRP2, AT1G55360, AT4G07515, APM1, AT5G45360, RAD23D, AT1G28080, AT3G57840, ARFA1F, AT2G40420, AT5G66790, AT5G26060, AT2G03920, AT3G25060, GAUT14, AT2G33255, AT1G32530, SSL1, AT4G33945,
ROP1, YY1, AT4G38760, HB21, AT3G56510, AT1G24530, AT3G02860, AT4G18340, LHT1, MSP2, AT3G52500, AT5G66830, AT4G30900, AT5G10770, AT3G10020, AT4G17505, NAGK, AT5G43695, AT5G23480, IMPA-5, AT3G26610, CIPK18, AT2G43110, GTE3, WAKL6,
AT1G24320, REV3, AGC1.5, AT1G77170, AT5G44440, AT4G12840, AT1G27285, AT5G26280, AT3G22910, NEK5, UGT72E1, PIP1;5, CPSRP54, AT5G55896, AGC2-1, AT3G51400, XXT5, AT1G22750, AT1G51175, ERD5, GUN1, AT3G59470, AT2G37700, AT1G57710, PGM,
AT2G13990, PP2-A12, AT5G28145, Fes1B, AT1G64065, AT2G26450, AT5G37040, OXP1, KAC1, AT2G44700, BASS2, AT5G56900, AT5G06570, AT2G12970, GLT1, AT4G11940, AT5G24490, AT5G39200, AT3G48195, NIP4;1, PEX5, AT3G39230, AT2G34190, AT3G53390, KCS19,
AT5G41730, AT1G71680, AT4G00955, AT1G34360, OPT8, AT1G42480, AT2G06940, AT3G57310, AT3G59740, PATL1, MYB31, AT1G24560, AT1G10490, BGLU35, AT5G60310, AT1G52630, AT1G62050, AT4G22290, AT5G41580, AT4G16610, RCE1, AT1G58248, CW9, NPGR1, AT5G53010,
AT5G41491, IPT8, AT3G06870, NIG, AT2G36430, COL5, MDO1, AT1G04800, AT1G05291, LOX3, AT5G23160, ARF10, AT3G60060, XTH18, AT5G31804, NAC045, AT5G58680, AT4G23885, AT1G67270, DAF1, AT5G50290, AT2G05830, AT1G16210, BRXL4, CSLG3,
CPSF30, GUS3, MIR168a, AT3G28850, AT4G14020, TPPF, APRR2, PRL, AT1G30780, AT5G26690, AT3G04903, ORP1D, AT5G36185, PAP8, ORC5, AT1G04230, NPQ7, PDV1, AT3G07400, AT4G13040, WTF9, NRPD7, AT3G39935, AT2G22900, AT4G03720,
AT3G28540, AT3G51230, FP3, TAC1, AT1G30016, BZIP61, AT4G05230, UGP2, IAA19, AT4G23870, AT2G21237, AT3G24230, TTG2, AT5G01460, AT1G33600, ILR3, Rap2.6L, AT1G23300, AT3G24840, AAP4, AT4G13710, RLP6, AT1G43980, AT4G38480, ARSK1,
EMB1006, CHX4, AT5G18500, AT2G04620, AT1G68960, ACA.l, KUP10, AT3G03580, AT4G10695, AT3G05610, ANNAT8, AT3G49340, AT1G08270, LHCA4, AT2G39430, MSI1, AT4G03820, MRH2, MFDX2, EDA40, GSTL3, AT3G28400, COP1, AT4G03816, AT2G22590,
AT5G26100, AT5G03420, AT4G23950, RGXT3, AT1G34575, MIND, AT4G02555, GATA7, CIP8, AT5G11900, AT1G53625, AT2G31218, AT3G49051, AT4G25940, AT1G25530, AT1G30860, AL7, AT1G45231, AFO, AT4G18335, AT1G14820, AT1G63040, MAF1, AT4G10520, AT2G35345,
TAR1, EXO70H7, ACO2, CYP71B8, MCM4, AT2G40130, AT1G22250, RLP50, AT2G03958, AT3G42200, AT5G40270, AT5G45280, AT4G01915, AT5G28497, AT5G27606, GLR2.4, MED9, SVL2, AT3G18510, AT1G58460, AT2G47630, AT5G35730, NCED5, AT3G04500, AT5G01380,
WAVH1, AT3G28040, ABCB7, THI2.1, SIP4, AT5G05210, HUB2, Cand6, AT3G32035, AST91, AT4G21910, AT1G44191, AT5G22050, GATA3, EFE, PHYLLO, SYP122, ISI1, AT3G27330, E2F3, AT3G32930, AT4G34412, AT3G41979, AT4G27270, AT2G31018,
AT5G37240, PMH1, AT5G67090, AT3G44190, HK2, STH, AT1G14688, MIR168b, AT3G52920, AT1G34420, AT1G69526, AT2G13115, GL2, XTH32, AT2G37070, AGG3, AT1G46048, SOL1, AT1G53950, AT5G23027, CLPP6, CRLK1, SKP1, AT5G25070, AT3G30724,
GATL6, CYP5, APG2, AT5G63130, AT2G18720, AT5G05240, CYC3B, AT3G32391, AT2G39870, AT1G29090, AT5G53100, MLO15, AT4G28260, AT3G13880, RABH1c, AT5G37320, AT1G59790, AT5G24990, AT5G27885, AT3G60270, AT1G05330, LDL3, AT1G77746, AT5G42670, AT4G26790,
AT3G28510, AT4G05160, AT2G28755, AT1G51310, AT2G19390, BGLU17, AGL31, AT3G21710, AT3G19690, AT1G75880, AT3G26050, AT3G59052, AT2G31730, HMGB1, AT3G14220, AT1G02210, AT1G76240, AT3G11600, AT3G29771, SRF1, AT2G23020, AT5G16500, AT3G45700, VGDH2, AT3G30411,
AT5G48655, KCS15, AT4G30790, AT5G27880, AT2G14860, CCB4, AT1G79010, AT1G21930, HXK1, AT2G08986, AT5G28065, RR2, AT1G42450, AT5G23390, AT4G37420, AT5G28469, AT5G14470, TET14, PPCK2, AT2G17525, SDH2-1, AT4G12490, AT3G43930, AT3G49930, AT5G57100,
AT1G11200, AT1G03935, LCR14, AT1G73350, AT2G33160, AT5G57200, AT5G28773, AT3G51370, MIR842, AT4G13100, AT1G23670, AT1G28135, TES, AT2G01330, PLP9, AT5G44540, CUC1, WRKY60, AT1G63070, ATPP2-B3, MUB1, AT1G76010, bZIP3, TET17, LHY,
AT1G77660, AT2G39445, AT5G35880, MIPS3, PPOX, ATRX, AT5G41110, AT4G22754, AT2G07310, AT5G57700, AT1G47900, AT4G22066, AT1G35840, AT4G31080, DER1, ATG8H, AT1G50780, UBQ5, COBL10, AT5G66820, CID4, ABCG30, ELO1, AT4G14805, AT4G23580,
SPL11, ABIL2, ARFB1A, YUC3, AT3G47270, TCP17, AT3G52030, AT5G14130, AT5G39493, GTL1, AT2G07160, AT5G16360, LACS2, AT4G28703, PPX2, NTT, UBC4, RING, AT1G47370, CIPK26, DFD, YSL7, NHL25, AT3G57890, AT2G12160,
CPL5, TROL, SAPX, RTE1, AT5G67410, HGO, AT1G68490, AT1G23710, SNRK2.10, GSNAP, AT2G23060, AT4G18180, AT4G21360, AT3G27400, AT5G42510, AT5G53310, AT1G29790, HSK, AT1G56670, RLP1, AT1G69140, PDIL1-1, AT2G03240, PSF2, AT2G22660,
AT5G41320, AGL41, GEA6, AT2G38890, AT3G17020, AT4G13120, ATOZI1, ICK1, AT1G66130, EXO70H1, AT3G45790, RAP2.9, AT5G17795, AT1G03180, AT5G11080, AT3G29774, NIP1;2, TRM9, AT1G30190, MLO9, ATOBGM, CHI, ATL43, PAP11, AT1G29680,
AT5G59410, AT1G55290, FT, AT3G50290, AT3G07270, HSP70, RPS15AD, AT2G18193, SLP3, AT5G01890, RAP2.4, AGP19, PUR2, ESP, AT1G61850, GTR2, AT3G43590, AT3G30834, TPD1, AT5G18940, AT5G61560, AT3G49190, DIS2, GRX4, AT2G28426,
AT1G75670, AT1G58265, AT5G59070, AT5G11650, RFC3, AT1G20816, AT3G15110, TRM18, AT4G06613, AT3G48208, AT5G19750, AT3G24420, CIPK17, AT3G43870, AT5G34848, AT1G20405, AT5G20790, WRKY65, TBL2, ARL1, AT5G02460, KRP2, AT3G60150, WNK4, AT5G49301,
LAZ1, PEX14, LIL3:1, PPDK, J20, LIF2, FLA7, POLGAMMA1, AT1G20990, AT1G13605, FAP2, AT5G19930, AMT2, MRN1, IVD, GH9C2, IQD30, IPS1, AT1G49280, AT2G05110, AT5G64430, ERF38, DAG2, CYP96A12, AT1G04171,
ARP9, AT2G03860, AT3G16750, BFT, AT1G16489, AT1G32890, AT5G09463, AT5G66710, AT4G36500, AT5G61040, EXPA6, PPa1, AT2G05500, NSH5, AT1G16670, AT5G08391, AT4G32800, AT2G40230, AT1G49450, AT1G31730, VIP5, CYP38, AT2G47740, AT4G33660, AT2G14500,
TZP, UGE3, CST, AT4G05585, AT4G29250, HK5, RSH3, AT1G23890, ATMYC1, AT4G33145, ORA59, AT2G25130, AT2G03610, AT1G64710, KLCR2, SUS1, AT1G70990, AT2G02061, AT3G10250, MES6, AT3G10282, AT3G11960, UVR3, AT5G45560, AT1G57835,
AT4G25635, EMB1873, AT5G16720, SEH, PUB26, AT1G68552, AT5G43020, PCS1, NET1B, KAC2, RAC10, AT5G19221, AT5G04830, AT5G01130, ABCG21, AT5G03495, AT2G45315, MP, ATM, AT1G29240, AT3G21481, GSO2, STT3A, PPC2, ABF3,
scpl36, EIN2, AT1G48010, AT1G48460, EMB2271, AT1G47770, SYP132, AT5G59760, LHCB2.1, AT4G19380, ENODL20, AGL81, AT4G12545, PYL1, PARVUS, AT2G06822, ABCG12, AT5G05550, AT2G38740, AT1G71430, AT4G13220, AT2G27140, AT3G52980, AT2G18840, AT5G03660,
PLA-I{beta]2, AT1G75050, AT5G03377, SWEET11, EDF3, PEPR1, SPP1, AT3G62780, AT2G46040, PRS3, NYE1, AT1G49840, AT1G29530, AT4G17215, AT5G57830, ZIP11, AT2G03821, CYN, AT4G12930, PMT1, RBOHB, AT5G01320, ACC2, RPL23AB, AT4G05280,
UNE17, AT1G67760, AT5G22080, EMB2753, AT5G54130, AT4G32290, SDG35, AT2G29670, APT1, AT4G12432, AT2G37220, GLX2-1, ATPMEPCRB, POK2, AAC1, AT1G76600, EXT4, AT5G03330, CSN6A, BLH3, AT3G33058, PTAC16, AT1G19310, AT1G27660, AT3G11320,
AT1G01260, ADG1, AT5G49540, ERA1, ADT6, MIR319a, AT4G04630, AT3G11500, AT1G49000, AT3G06070, AT5G37710, AT1G77250, LrgB, AT4G04200, AT4G11910, AT4G39810, QUA3, AT3G09080, AT5G15420, DMR6, AT1G12030, TBL45, UCNL, ACA2, DCI1,
AT5G59490, AT5G45190, BGAL5, PIRL7, AT5G23170, BUBR1, AT1G57613, AT1G68110, AT4G38940, AT5G05310, GA1, RNS1, ADT5, AT4G24370, AT4G16442, AT1G20380, NLM1, AT2G35590, AT1G41930, AT1G12540, MIR418, RLP4, CYCB3;1, AT1G52270, GSTU9,
IMPL1, AT3G17130, ACT8, AT2G05632, AT1G55928, EXO70D1, OFP15, AT3G18940, AT5G46595, AT4G08540, AT3G01410, AT4G20810, AT1G74940, AT4G08351, HA1, LAC7, AT2G24660, AT3G03610, AT4G04120, UBQ10, AT4G16140, PLDBETA2, AT5G15880, PAP10, bZIP44,
EMB1241, LAF3, CYP711A1, UTR6, AT5G26080, AT5G49750, AT1G13630, ATHB-15, BNQ2, SHV2, AT3G49960, AT4G10140, AT3G32043, ACD6, AT5G42965, AT1G16260, AT4G08670, TBL15, WOX13, AT2G20470, AT1G52140, p24beta2, AT3G03040, AT5G64100, IMPA-8,
AT1G60590, TET7, ADH1, GLR2.8, AT4G00300, TIP1;3, AT5G28810, MEE51, AT3G45680, AT4G37880, AT4G06522, AT5G46115, AT4G08530, AT4G27900, AT1G20910, AT5G48110, AT3G62970, ORP1C, RH1, AT2G30930, AT2G19210, AT5G25820, AT2G36570, AT3G44325, AT4G13470,
AT1G15530, FUT6, WRKY48, AT5G12280, SYP125, AT2G17020, AGL8, AT1G49490, AGL77, AT1G62190, AT1G28500, AT4G20115, AT5G38440, AT1G12320, AT1G52780, AT1G71000, bZIP6, AT3G06130, AT4G10603, AT5G42053, AT1G65070, PUM11, AT1G03220, CPK27, AT4G31985,
AT5G21070, AT5G54530, AT1G31310, BPEp, AT1G70820, AT4G21895, AT2G35290, CPR1, EER4, NCED4, AT5G45630, AP4.3A, AT1G03070, TRX5, BUD2, MPK11, GRXC2, STP1, AT2G01540, FLA13, SKdZeta, AT5G27460, AT3G11590, AT3G48650, AGL12,
ENODL14, AT2G37690, LCR69, AT3G06545, AT2G46940, MYB104, AT5G25800, AT2G05910, AT5G01365, TRX1, AT2G17110, ARL, STP12, AT1G62333, AT5G42310, AT2G24615, AT3G59210, AT4G17915, AT5G63100, AT5G12323, MIR838, TMT1, AT3G44718, AT5G63145, AT4G31250,
AT1G05280, ASL1, AT5G21110, AT5G52850, BIR1, AT2G01275, AT5G09462, AT2G03370, AT1G27090, GONST4, ATPC2, AT3G21040, AT2G27560, AT5G55980, PIPK10, CYCA1;2, MK, AT5G40630, AT2G33830, ACS6, RAP2.6, CYCP4;3, AT2G17500, AT2G03955, AT5G52415,
AT4G38650, LST8-2, NMT2, RMA1, UMAMIT21, AT4G38020, LOL1, ATSK12, AT5G42360, AT4G39970, AT1G48060, PSAE-2, AT5G48420, PUP14, RLT2, AT1G10400, AT3G29776, AT5G39000, AT3G51670, AT1G22885, SCL30, AT3G03060, AT2G20030, AT3G47240, AT5G38610,
AT5G25280, AT3G08490, AT1G19210, CYP90D1, AT4G09810, AT5G10020, BAM3, GLYI4, AT3G50030, AT2G23755, AT4G08830, PDE329, AT5G28662, AT4G18670, VAM3, AT1G53935, PD1, NRT2.3, AT5G04060, AT5G60730, AT1G67050, SEN1, AT5G15870, AT3G58250, AT1G48230,
AT5G16090, TRM34, AT1G04380, AT1G64610, AT4G39380, AT4G05460, HIPL2, AT3G41762, AT2G42390, AT1G77280, AT4G23930, NUC-L1, SDG29, AT3G50620, CNGC14, AT1G04430, CCD7, SCRL21, CAT4, AT4G04480, AT1G61790, MPK17, AT2G11190, AT3G23170, AT2G42980,
AT1G60900, ERF12, AT5G28900, EXO84B, AT1G61240, AT5G41612, CLS, AT5G42591, ILL2, AT2G11135, AT2G13760, KEA3, AT2G38480, UBQ7, AT4G16765, AZG1, AT1G01710, CALS5, AT4G14149, AT1G73470, AT3G25600, CP1, AT1G13460, CRK30, ANT1,
CW14, AT5G01210, AT5G56020, AT3G29037, AT1G52450, AT5G47635, AT1G19840, PRPS20, MAPKKK19, AT2G26050, MYB92, AT1G19190, OMT1, AGL65, AT5G46310, AT1G57760, AT3G22345, UMAMIT26, AT4G12450, LUG, MIPS1, RUS4, CCP3, IQD27, TTL3,
AT4G27597, AT3G62000, AT4G22635, AT3G55230, NTL8, AT2G41670, EHB1, AT2G27200, AT3G18760, AT4G14100, AT5G66250, AT3G47910, AT5G05360, AT5G09795, AT5G47818, AT3G14580, AT1G74640, AT1G29320, AT3G46320, AT5G58540, CYP96A10, AT2G43530, AT5G28886, AT3G28780, AT2G11140,
CIPK13, AT5G30584, TFL2, AT2G12930, PHT1;8, OPT7, AT5G19485, AT1G65486, KT2/3, AT1G80890, AT1G36795, AT5G02550, AT3G11100, SAP7, AT2G48060, PHI-1, AT3G60647, OBP1, AT1G53633, TIP2, AT5G20840, CYSD2, AT1G42490, AT4G19740, AT5G53110,
AT1G28350, AT2G02630, DME, AT4G11350, AT4G15830, AT1G43765, ORC4, NIMIN-2, AT3G07070, AT3G47800, AT1G03040, ATPMEPCRC, AT1G43690, GA20OX5, XF1, AT1G67626, AT5G60990, FIP1, PyrD, AT1G47497, AT1G02136, EMB2756, AT5G39020, DAD1, AT1G03440,
AGL94, AT4G03935, TH8, FLA17, AT2G31370, CYP94B1, AT4G04880, UGD2, AT5G44920, PBS2, AT1G11340, AT1G53023, AT4G03800, AT2G27775, AT4G34090, AT1G11160, NF-YC8, TSA1, AT1G55770, AT1G32650, MEE62, PAH1, AT2G42900, PAP28, AT1G30800,
ADPG1, RGL3, AT3G59240, AT3G44170, FLS2, CYP705A5, AT1G33330, PAO3, AT1G35745, LBD20, SNG1, MYB43, 4CL1, AT3G46360, AT1G38440, CYP72A8, AT3G10810, AT2G16900, AT5G55125, CRK3, CIPK22, AT5G44820, AT1G22960, AT4G20250, AT3G27180,
GPAT7, AT4G08370, AT5G35690, AT4G20080, CSLB06, AT4G05475, AT3G27570, UBC25, AT5G32621, SCAR4, AT3G04300, AT3G21805, AT3G05390, CCT2, LPA3, AT5G25020, PUB39, BCE2, LAC12, AT5G59600, FLC, AT3G43110, AT3G03620, AT1G72460, AT3G44610,
CLE17, DOF2, A/N-InvD, AT3G13677, MYB55, AT5G66600, CYP709B1, ROF1, GDU2, WRKY72, PAP23, pPLAIIIbeta, NRT2.5, AT4G14810, AT4G11810, AT3G26805, AT5G14720, BAT5, AT2G22600, AT5G17847, AT3G31422, AT5G12950, AT3G42830, PRR5, AT3G28310,
AT5G51790, SRF6, TPC1, AT5G57070, PP2A-2, AT5G06790, AT1G11110, AT5G56460, AT1G29080, AT3G28280, SRS6, AT3G62840, AT1G36630, AT5G27760, CYP81K2, LAC16, KNAT1, AT1G67510, AT3G18190, SIP1, AT3G15604, FLA3, ABIL1, AT5G34840, AT5G28700,
AT5G45760, AT3G22800, AT5G45640, AT3G27270, PRT1, AT5G40150, AT1G56150, AGO1, CYP705A24, AT3G04640, bZIP4, EGY1, ATCTH, AT4G34930, LPA66, UBP19, AT2G41810, AT5G17850, AT5G28894, AT2G36720, AT5G23155, MYC3, AT1G04590, AT3G25150, AT5G17760,
WRKY39, AT2G26130, PIP5K2, AT2G37950, scpl30, EXP3, AT3G11470, INT3, CBL3, AT1G11440, AT1G64620, CAT6, YUC5, TTN5, AT1G59710, PHT1;4, AT5G56075, AT3G21790, AT1G74990, AT4G16650, AT2G14710, AT4G36268, AT2G27080, MAPKKK14, CRU2,
AT1G43020, PFT1, AT3G44590, ALPHA DOX2, AT4G03115, TOM2A, AT5G28287, AT2G27280, TCP1, GPAT6, SAUL1, PMR6, AT3G05675, CBSX6, AT1G03515, AT5G06278, AT1G69990, YLMG1-2, AT4G33870, AT1G07190, PUX4, AT1G67430, AT5G43822, KCS18, AT5G08270,
AT3G09200, ATL5, AT5G43660, AT2G01913, AT1G19450, AT1G32880, ORG4, CYP79C2, CRT1b, AT3G12430, AT1G19660, AT1G21370, AT4G21445, AT4G08695, NF-YC4, SAHH2, SPDS1, CPK2, XTH31, MYB110, AT1G34418, AT2G37435, AT5G23903, AT5G46080, LIL3:2,
TRM24, AT4G09040, RR19, AT1G63720, AT2G04070, AT3G02650, AT2G14460, AT4G37210, PROPEP3, RLP30, CINV2, AT3G62570, AT5G11940, MAPKKK5, TRM17, CAK4, emb1273, PGDH, AT3G13180, GH9B18, AT2G44250, AT1G65490, AT4G33970, SWEET1, CBL1,
AT3G62710, AT4G29020, AT5G47290, SPL14, AT1G54860, AT4G02340, AT3G49900, AT5G55180, AT5G40790, AT2G11400, AT3G23370, SERPIN1, AT1G68568, ZAT6, AT1G77682, AT4G19590, KCS8, RTL1, AT3G43750, AT4G26920, DRIP2, AT1G76878, AT1G14390, WAKL5, AT5G59130,
AT1G68400, AT3G03930, AT4G32480, AT3G16230, XIG, AT1G35510, AT3G24460, AT1G23960, AAK6, AT5G57040, AT5G56410, AT1G08900, AT1G62420, MTHFR1, EIF4G, ACR9, CAB1, AT5G63440, EXO70H3, AT3G27540, AT3G25410, CPK31, CSLA02, AT4G11870, AGL79,
VAB2, MAKR3, KAPP, NRPA2, AT1G25400, ACLA-1, PDIL1-2, AT3G51440, AT3G01660, MAP70-2, MAF5, BR6OX2, GRP4, PAP6, AT1G58070, AT1G53070, AT3G23390, AT1G13830, AT2G27180, AT5G07650, scpl38, AT4G21605, EMB2773, DCP5-L, AT1G12340,
AT2G45040, AT4G09290, LUP5, AT1G35960, AT1G64650, AT1G75000, AT3G29789, TYRDC, AT2G10020, SHM7, GAD3, AT2G13130, AT5G61340, AT1G02260, AT4G16810, FAH1, AT3G29785, AT5G54880, ASF1B, AT2G15170, GMI1, AT3G46280, DAN1, AT5G33175, AT2G45780,
AT2G46375, PEN3, RBOH F, AT4G12940, AT5G25170, AT5G28673, POLA2, MIR867, AT4G10507, SNOR105, AT2G14870, AT2G32910, AT1G22870, PUP19, AT3G51930, AT1G34200, BEH3, AT5G53451, CYCH;1, AT5G58390, AT5G16930, ASG1, AT1G70640, GPAT5, AT1G60480,
AT1G34580, AT5G49870, AT2G01250, AT4G09760, AT3G48240, AT3G11160, AT1G66460, AT5G26090, AT3G60340, CRF9, AT5G01215, AT4G34975
